Gene set: Glycoprotein complex
Species: Homo sapiens
Database: Enrichr library Jensen COMPARTMENTS
Set type: proteins located in a subcellular compartment
Resource: http://compartments.jensenlab.org/

Genes (20):
CAV3, DAG1, DMD, FKRP, KRT19, KRT8, MAGEE1, PGM5, SGCA, SGCB, SGCD, SGCE, SGCG, SGCZ, SNTA1, SNTB1, SNTB2, SNTG1, SNTG2, SSPN
